Organism: Mus musculus
Source: Alliance of Genome Resources disease annotations
Evidence codes: IEA electronic annotation

Associated genes (9):
- Dhh (desert hedgehog): implicated via orthology, IEA based on hh (Dme)
- Duox1 (dual oxidase 1): implicated via orthology, IEA based on Duox (Dme)
- Duox2 (dual oxidase 2): implicated via orthology, IEA based on Duox (Dme)
- Gli1 (GLI-Kruppel family member GLI1): implicated via orthology, IEA based on ci (Dme)
- Gli2 (GLI-Kruppel family member GLI2): implicated via orthology, IEA based on ci (Dme)
- Gli3 (GLI-Kruppel family member GLI3): implicated via orthology, IEA based on ci (Dme)
- Ihh (Indian hedgehog): implicated via orthology, IEA based on hh (Dme)
- Shh (sonic hedgehog signaling molecule): implicated via orthology, IEA based on hh (Dme)
- Smo (smoothened, frizzled class receptor): implicated via orthology, IEA based on smo (Dme)

Further genes annotated to more specific terms (187):
Il12rb1, Ptpn22, C3, Abcb1a, Plaur, Kir3dl2, Fcgr1, H2-Q4, Il33, Ifna5, Lbp, Cyba, Abcb1b, Il4ra, Pdcd1, Trem2, Rora, Atf3, Tlr1, Pdcd1lg2, Jun, Ccl22, Nefl, Il13, Adipoq,
Tlr4, H2-Eb2, Ifna4, Cd209b, Ccl20, H2-Q8, Pde4a, Cd209c, Ifna11, Il10, Tnfrsf1b, Mill2, Cd209a, Ifna12, Ido1, H2-Ab1, Mir155, Serpinf1, Ccl2, Mbl2, H2-K1, Ggt1, Tlr8, Cyp2b10, Cftr,
Gbe1, F2, H2-M2, Tap1, Sftpa1, Ccl5, Cd209e, Il23r, Cyp2c38, Il15, Ada, Tnf, Cd86, Ccr5, Egfr, Tap2, H2-M10.1, H2-Q7, H2-Q1, Cd40, Irgm2, Cyp2b23, Lta, Ache, Tnc,
Cyp2b19, Ddit3, H2-L, Nat3, Ifna16, H2-T23, H2-Aa, Il1rn, Il22, Mmp9, Il12b, Cd40lg, Cd274, Cyp2c39, Ccr2, H2-M3, Ifna9, Gstm6, Marco, Cd163, Tlr2, Ifng, Ifna2, Tlr9, Cyp2c37,
Il17a, Nod2, Cyp2b9, Slc11a1, Irak1, Nfkbia, Itih4, Ifngr1, Akt1, Btnl2, Cd14, Nat1, Kir3dl1, Havcr2, Alox5, Tlr6, Nrg1, Ifna6, Antxr2, Cd1d2, Ccl1, Foxp3, Cd36, Ifna14, Ifnab,
H2-Eb1, Bpi, Gstt1, Gstm1, Cyp27b1, Trem1, Ptgdr2, H2-M10.4, H2-Q6, Tlr5, Nfe2l2, Tirap, Ifna13, Mir30a, Spp1, Gstm2, Ifna1, Cish, Cyp2c50, Sp110, Il6ra, Gzma, Mill1, Igtp, Cyp2c29,
Cxcl10, Il6, Gstm3, Ifna7, Cd1d1, H2-Q10, Il22b, Klrk1, Ccl12, Gc, Cyp2b13, Mif, Dusp14, H2-Q2, Nos2, Rorc, Irgm1, Il17f, Il18, Cd209d, Ereg, Il27, Irak3, Stat1, H2-M10.2,
Chit1, Nat2, Il1b, H2-D1, Ifngr2, Gbp5, Cfb, Cxcl9, Vdr, Bche, Crp, Ifna15

Disease: primary bacterial infectious disease
A bacterial infectious disease that results in infection by bacteria as a result of their presence or activity within the normal, healthy host, and their intrinsic virulence is, in part, a necessary consequence of their need to reproduce and spread.
Identifier: DOID:0050338
Synonyms: primary bacterial infectious diseases
Parent terms: is a bacterial infectious disease
Child terms with annotated genes: Buruli ulcer disease (1); salmonellosis (8); leprosy (19); legionellosis (3); brucellosis (3); Q fever (1); spotted fever (2); rhinoscleroma (2); listeriosis (2); Lyme disease (7); cholera (2); leptospirosis (5); Mycobacterium avium complex disease (25); plague (2); tuberculosis (154); syphilis (6); melioidosis (19); anthrax disease (1)
